# amphid channel axoneme short

Organism: Caenorhabditis elegans
Source: WormBase phenotype annotations

The microtuble-based fibrillar-bundles of the amphid sensory cilia are reduced in length compared to those in control animals.

Genes whose perturbation gives this phenotype (3):
- osm-3 (Osmotic avoidance abnormal protein 3): (allele) WBPaper00027116
- che-12 (Crescerin-like protein che-12): (allele) WBPaper00048578; (allele) WBPaper00060234
- che-3 (Cytoplasmic dynein 2 heavy chain 1): (allele) WBPaper00027116

Identifier: WBPhenotype:0001251
Parent terms: is a amphid channel axoneme morphology variant
